# CTCF thymus mm9

Organism: Mus musculus
Source: Enrichr library ENCODE TF ChIP-seq 2015
Set type: target genes near binding peaks of a transcription factor in ChIP experiments
Resource: http://genome.ucsc.edu/ENCODE/downloads.html

Genes (2000):
0610030E20Rik 1110038B12Rik 1500009L16Rik 1500015A07Rik 1600012H06Rik 1600019K03Rik 1700003G18Rik 1700016L04Rik 1700020M21Rik 1700084E18Rik 1700102H20Rik 1700105P06Rik 1700120C14Rik 1810021B22Rik 2010204K13Rik 2310015A10Rik 2310034G01Rik 2310061I04Rik 2610020C07Rik 2810001G20Rik 2810002D19Rik 2900009J06Rik 3110009E18Rik 3830408C21Rik 4831440E17Rik
4833420G17Rik 4833439L19Rik 4921531C22Rik 4930404I05Rik 4930405A21Rik 4930473A02Rik 4930503L19Rik 4930555B11Rik 4930558J18Rik 4930563E22Rik 4931406H21Rik 4932702P03Rik 4933404O12Rik 4933405D12Rik 4933412E12Rik 4933421O10Rik 4933439K11Rik 5430440P10Rik 6330418K02Rik 6430550D23Rik 8430429K09Rik 9030404E10Rik 9130008F23Rik A130010J15Rik A230056J06Rik
A930018P22Rik A930024E05Rik AA387883 AA543186 Aagab Aamp Abca14 Abcb4 Abcc9 Abcd4 Abce1 Abcg1 Abhd17b Abhd2 Abhd6 Abl2 Ablim3 Abraxas2 Abtb1 Acaa1a Acadsb Acat1 Acbd3 Accs Ackr3
Ackr5 Acot2 Acot9 Acp2 Acsl3 Actl6b Acyp2 Adam10 Adam17 Adamts3 Adap2 Adarb2 Adat1 Adck5 Add2 Adh5 Adora2b Afap1 Afap1l2 Afg3l2 Afmid Aggf1 Agl Ago3 AI462493
AI836003 AI846148 Aif1 Aip AK129341 Ak7 Akain1 Akap5 Akirin1 Akna Akr1a1 Aldh7a1 Alg1 Alg10 Alg6 Mak Alyref2 Ambra1 Ammecr1 Anapc11 Angptl2 Ankrd40 Ankrd46 Ano6 Anpep
Ap1g2 Ap1s2 Ap3b1 Ap3m1 Ap3m2 Ap4m1 Ap5m1 Ap5z1 Apbb3 Apex1 Aph1a Apip Apol7d Aprt Aqr Arap1 Arcn1 Arel1 Arf1 Arfgap1 Arfgef2 Arfip2 Arfrp1 Arg2 Arglu1
Arhgap28 Arhgap30 Arhgap35 Arhgap9 Arl15 Arl16 Arl4d Armc5 Armc8 Armh1 Arpc5 Arpp19 Arsj Asb10 Asb13 Asb3 Asprv1 Asxl2 Atad2b Atad3aos Atad5 Atf6 Atf6b Atf7ip Atf7ip2
Atg4b Atg7 Atg9a Atl1 Atp10a Atp2a2 Atp5f1c Atp5if1 Atp5mc3 Atp5po Atp6v1b1 Atp8a1 Atp8b5 Atp9b Atpaf2 Atraid Atrip Atxn7l3b Aurkb Axin1 B3gat3 B3glct B3GNT1 B430319G15Rik B4galnt1
B4galt3 Babam1 Bag4 Bag5 Bak1 Baz1a Bbip1 Bbln Bbof1 Bbs12 BC003331 BC021785 BC023829 BC037034 BC052040 BC053749 BC068281 Bcam Bcas2 Bcdin3d Bckdk Bcl7a Bend5 Bend6 Bfar
Bicdl2 Bin1 Birc5 Bivm Bloc1s2 Bloc1s5 Bnip1 Bola3 Bora Brap Brd7 Bsnd Bspry Btbd1 Btbd18 Btc Bub1b Bub3 C130060C02Rik C130074G19Rik C1qtnf2 C1rl C2cd4b C330018D20Rik C77370
Caap1 Cab39 Cabin1 Cad Calb2 Calhm2 Calml4 Calr3 Caly Camk2n2 Camsap2 Cant1 Capn11 Capn12 Carinh Carnmt1 Castor1 Castor2 Cavin4 Cblb Cbx1 Cby1 Ccar1 Ccbe1 Ccdc112
Ccdc12 Ccdc125 Ccdc13 Ccdc134 Ccdc14 Ccdc157 Ccdc177 Ccdc24 Ccdc25 Ccdc30 Ccdc32 Ccdc69 Ccdc73 Ccdc74a Ccdc81 Ccdc87 Ccdc90b Ccdc9b Ccl25 Ccn2 Ccnb2 Ccnc Ccng1 Ccnl2 Ccnq
Ccpg1 Ccs Ccser1 Cct2 Cct6b Ccz1 Cd79a Cdan1 Cdc20 Cdc23 Cdc42 Cdc42se2 Cdc5l Cdk10 Cdkal1 Cdkl5 Cdkn3 Cdr2 Cdyl2 Ceacam19 Cebpa Celf5 Cenph Cenpi Cep192
Cep250 Cep95 Cep97 Cept1 Cerk Cfap20 Cfap20dc Cfap46 Cfap74 Cfl1 Cgas Chaf1b Chchd4 Chchd5 Chd1l Chd9 Cherp Chmp1b Chpf Chrnd Chst12 Chuk Ciao1 Ciapin1 Cimap1c
Cimip5 Ciz1 Cks2 Clasrp Clcc1 Clcn3 Clcnka Cldn12 Cldn25 Cldn9 Clec16a Cln5 Clptm1l Clrn1 Clstn3 Clu Clybl Cmc1 Cmtm6 Cmtm8 Cmtr1 Cnih4 Cnksr1 Cnnm1 Cnot10
Cnot11 Cnot6l Cntnap3 Cntrl Cntrob Coa5 Col1a2 Col6a3 Col6a5 Commd1 Commd8 Copb1 Coq2 Coq8a Cox17 Cox6b1 Cox8c Cpne1 Cpq Cpsf3 Cpsf6 Cpsf7 Creb1 Crebl2 Crispld2
Crnde Crybb2 Cryl1 Cryz Csde1 Csrp1 Csrp2 Cst7 Ctnnb1 Ctns Ctsc Ctsd Ctu2 Cuedc1 Cuedc2 Cwh43 Cxcl10 Cxcl11 Cyb5r1 Cybrd1 Cyth2 Cyth3 D030047H15Rik D330050G23Rik D3Ertd751e
D930048N14Rik Daam1 Daglb Dand5 Dars1 Dbt Dcaf4 Dclre1b Dcp1a Dcp2 Dctn6 Dcun1d5 Ddah1 Ddhd2 Ddx18 Ddx21 Ddx27 Ddx42 Ddx51 Ddx55 Cr2 Defb36 Degs1 Dele1 Dennd10
Dennd2d Dennd6a Dffa Dgat1 Dgat2 Dgcr6 Dgkg Dhfr Dhrs4 Dhrs7 Dhx9 Dip2c Dipk1b Diras2 Dis3l2 Dixdc1 Dlst Dmac2l Dnaaf4 Dnajb6 Dnajc1 Dnajc14 Dnajc5 Dnase2a Dnlz
Dnttip1 Dnttip2 Dock10 Dock6 Dock9 Dolk Dpf3 Dph1 Dph7 Dpy19l3 Dpys Dram2 Drc11 Dtd1 Dtymk Dusp18 Dusp5 Dvl1 Dym Dync1h1 Dync1li2 Dync2i1 Dynlt2b Dynlt3 E130018N17Rik
E130102H24Rik Eaf1 Ece1 Echdc3 Ecrg4 Edc3 Eef2k Eef2kmt Eefsec Efhc1 Efhd2 Efr3a Efr3b Eftud2 Ehd2 Ehhadh Ei24 Eid2b Eif3a Eif3b Eif3i Eif3l Eif4a1 Eif4b Eif4e2
Eif4g1 Eif4g3 Eif5b Elac1 Elmo1 Elmod2 Elovl6 Elovl7 Elp3 Elp6 Emc10 Emc7 Eme2 Emg1 Eml5 Eml6 Enc1 Endov Eng Enho Enkd1 Enpp5 Entpd4 Entpd5 Entpd6
Eny2 Ep300 Ep400 Epb41l3 Ephb4 Ephx3 Epn2 Epn3 Eral1 Ercc6l Ermp1 Esd Esrp2 Ess2 Esyt2 Etaa1 Etfa Etv3 Ewsr1 Exoc1 Exoc6b Exosc1 Exosc8 Ext1 Ext2
Extl3 Ezh1 Ezr F730043M19Rik Fahd1 Faim Faim2 Fam114a1 Fam114a2 Fam133b Fam163a Fam163b Fam168b Fam174a Fam229b Fam78a Fam81a Fam89a Fan1 Fancf Farp1 Fasn Fastk Fbn2 Fbxl17
Fbxl18 Fbxl8 Fbxo25 Fbxo28 Fbxo4 Fbxo47 Fbxw17 Fbxw9 Fcer1g Fcho1 Fech Fgd6 Fgf17 Fgfr1 Fh1 Fhip2a Fhl2 Fkbp15 Fkbp1a Flii Flnb Flot2 Flt3l Flvcr1 Fmnl1
Fn3k Fnbp1 Fndc8 Focad Foxd1 Foxo1 Foxred2 Frs2 Fsaf1 Fundc1 Fundc2 Fyttd1 G2e3 Gaa Gal Galc Galnt4 Gamt Gar1 Gars1 Gas2l3 Gatad1 Gatc Gatd1 Gatd3a
Gba2 Gcdh Gcfc2 Gdap2 Gdi2 Gdpd4 Gemin2 Gfm2 Gga2 Ggct Ghdc Ghsr Gid4 Gigyf2 Gimap8 Git2 Glb1l Gle1 Glo1 Glod4 Glrx3 Gm10033 Gm10549 Gm10785 Gm10941
Gm12191 Gm13889 Gm15408 Gm15663 Gm15760 Gm16675 Gm16677 Gm16894 Gm17769 Gm20324 Gm20753 Gm20754 Gm2093 Gm2a Gm3336 Gm4013 Gm5126 Gm5129 Gm9776 Gmppa Gna14 Gnai3 Gnaz Gnb1l Gnl3
Gnl3l Gnpat Gnpda2 Gnptg Gorasp2 Gpatch2l Gpatch4 Gpkow Gpn2 Gpn3 Gpr107 Gpr137 Gpr156 Gpr68 Gpsm2 Gpt2 Gramd1a Grk4 Grk5 Grsf1 Gsg1l Gsk3a Gsn Gstcd Gstz1
Gtf2a1l Gtf2e1 Gtf2e2 Gtf2h2 Gtf3a Gtf3c2 Gtpbp6 Gtse1 Guf1 Gusb Gys1 H13 H1f2 H1f3 H1f4 H1f9 H2-D1 H2-Eb2 H2-L H2ac21 Hars1 Haus1 Hcfc1r1 Hcfc2 Hcn3
Hdac5 Hdgf Heg1 Hexb Hgsnat Hibch Hic2 Hif1a Higd2a Hmox2 Hnrnpl Homer3 Hook3 Hopx Hoxa1 Hoxa3 Hpcal1 Hps6 Hsbp1 Hsd3b7 Hsdl2 Hspa12b Hspe1 Htr5b Htr7
Huwe1 Hycc1 Dap Ibtk Icmt Idh2 Ids Ift122 Ift38 Ihh Ik Ikbkb Ikbkg Ikzf3 Il6ra Il6st Il9r Ildr1 Immt Impact Inka1 Inka2 Ino80b Inpp5a Ints10
Ints11 Ints13 Ints15 Ip6k1 Ipo7 Ipo8 Ipo9 Ippk Iqcf3 Irag2 Irak1 Irak2 Irak4 Irf2bpl Irf7 Isl1 Isoc2b Ist1 Itga11 Itgb1bp1 Itpr1 Itpr3 Jmjd6 Jmjd7 Josd1
Kank2 Kantr Kat2b Kat8 Katnal1 Katnb1 Kbtbd2 Kbtbd6 Kcna3 Kcne1 Kcnj11 Kcnk13 Kcnk5 Kcnk6 Kcnq1 Kctd18 Kctd2 Kctd6 Kdelr3 Kdf1 Kdm5a Kdsr Khdc4 Kif16b Kif18a
Kif20a Kif22 Kif4 Kifbp Kiss1r Sco1 Kiz Klc1 Klf2 Klhl12 Klhl21 Klhl36 Krt17 Krt77 Ksr1 Kxd1 L3mbtl2 Lamtor1 Larp7 Lat Lca5l Lclat1 Lcmt1 Dld Leprot
Lgals1 Lhfpl2 Lhfpl5 Lig3 Lim2 Lims1 Lipa Llgl1 Llgl2 Llph Lmbr1l Lmbrd1 Lmln Lmna Lmtk3 Lnx2 Lpar3 Lpcat2 Lpin1 Lrfn4 Lrig3 Lrrc34 Lrrc47 Lrrc49 Lrrk1
Lrwd1 Lsm10 Lsm12 Lta4h Ltv1 Luc7l2 Lxn Ly6k Lypd1 Lypla1 Lyrm9 Lyset Lysmd4 Lztfl1 Macf1 Macrod1 Malt1 Man1a Man1a2 Man1c1 Man2a2 Man2b2 Map1a Map1lc3a Map2k4
Map4k3 Map4k5 Map7d2 Map9 Mapk1 Mapk1ip1 Mapk8 Mapk8ip3 Mapkapk3 Mapre1 Ebf3 Mark3 Mars1 Mars2 Masp1 Mau2 Mcc Mcl1 Mcm10 Mdm2 Mdp1 Me2 Me3 Meaf6 Med12l
Med21 Med7 Med9 Med9os Mef2d Men1 Mettl16 Mettl5 Mettl9 Mfap3 Mfge8 Mfhas1 Mfn1 Mfsd6 Mib1 Mib2 Mical2 Mical3 Micos10 Micos13 Mien1 Mier2 Mims1 Mipep Mir1945
Mir200b Mir24-2 Mir291a Mir3065 Mir3108 Mir5122 Mir675 Mir718 Miso1 Misp Mitf Mlh3 Mlkl Mlxipl Mlycd Atr Mmadhc Mnd1 Mob2 Mob3b Mob3c Mocs1 Mogs Mok Mon2
Morc1 Morn2 Mpc2 Mpg Mphosph6 Mpst Mrap2 Mreg Mri1 Mrm3 Mrpl23 Mrpl28 Mrpl36 Mrpl37 Mrpl39 Mrpl41 Mrpl45 Mrpl52 Mrpl57 Mrpl58 Mrpl9 Mrps16 Mrps2 Mrps34 Mrps28 Mrps35
Mrs2 Msn Mst1r Msto1 Msx2 Mta2 Mtch2 Mterf4 Mtf2 Mtfr1l Mtg1 Mthfd1 Mthfd1l Mtln Mtmr3 Mto1 Mtor Mtpn Mtres1 Mtus1 Mul1 Mxra7 Myadml2 Mycbp Mydgf
Myef2 Myo9b Mysm1 Naa20 Naa25 Naa40 Naa50 Nacc1 Nadk2 Nae1 Naf1 Nagk Nanos1 Nap1l1 Nap1l4 Napb Nars2 Nat8f4 Nbn Ncoa3 Ncoa5 Ncstn Nde1 Ndel1 Ndfip1
Ndor1 Ndrg3 Ndufa3 Ndufa5 Ndufa7 Ndufaf4 Ndufaf5 Ndufaf7 Ndufaf8 Ndufb9 Ndufs7 Ndufv3 Nedd1 Nek1 Nek11 Nek3 Nek4 Nelfcd Nelfe Net1 Neu1 Nfe2 Nrf1 Nfu1 Nfx1
Ngef Nifk Ninj1 Nipal4 Nipsnap1 Nkd2 Nkiras1 Nktr Nle1 Nlrc3 Nmb Nme2 Nmral1 Nnat Noazfp Noc4l Nol11 Nol7 Nom1 Nomo1 Nop10 Notch1 Nqo1 Nr1i3 Nr2c2ap
Nr4a1 Nrde2 Nrm Nsa2 Nsg1 Nsmce1 Nsmce3 Nsmce4a Nsrp1 Nt5c3 Ntf5 Nthl1 Nubpl Nucb1 Nucleolin Nudc Nudt16 Nudt16l1 Nudt17 Nudt4 Numb Nup155 Nup42 Nup43 Nup88
Nxf1 Nxt1 Odad4 Odc1 Ogdh Oip5os1 Ola1 Olfml2b Os9 Osbpl11 Osbpl9 Oscp1 Oser1 Osgin2 Otud5 Otud6b Oxct1 Oxld1 Oxnad1 P2rx5 P2ry1 P4ha1 Pacs1 Pacsin2 Pak4
Pald1 Palm Palmd Pam16 Pank4 Papola Paqr3 Paqr5 Pard3 Park7 Parp2 Parp4 Pax8 Pbdc1 Pbrm1 Pbxip1 Pcca Pcdh19 Pcdhga6 Pced1a Pcf11 Pcgf3 Pcgf6 Pcnp Pcnt
Pcnx3 Pcnx4 Pcolce2 Pcp4 Pcsk7 Pcyox1l Pdcd11 Pdcd6 Pde4c Pdf Pdgfrb Pdia3 Pdlim5 Pdp2 Pdss2 Pdzd9 Pecr Pex13 Pfas Pfdn2 Pfn3 Pgam5 Pgap1 Pgghg Pgrmc2
Phactr2 Phaf1 Phax Phc2 Pheta2 Phf6 Phf7 Phldb3 Phox2a Phyh Phyhip Pias1 Pias3 Pigk Pigm Pign Pigq Pigw Pigx Pih1d1 Pik3ap1 Pik3ip1 Pik3r4 Pikfyve Pink1
Pip4k2c Pip5k1a Pir Pithd1 Pitpna Piwil2 Pkd2l2 Pkmyt1 Pkn2 Pla2g12a Pla2g2c Plcg2 Plcxd2 Plekhj1 Plekhm3 Plgrkt Plin2 Plod1 Plpbp Plpp1 Plpp5 Plut Pmaip1 Pmpca Pmpcb
Pnn Pnp2 Pnpla3 Pofut2 Pola2 Polg2 Poli Polr1e Polr1f Polr2b Polr2c Rbp7 Polr2m Polr3gl Polr3h Pom121 Pomk Pot1a Pot1b Pou2af3 Pou5f2 Ppa1 Ppa2 Ppargc1b Ppcdc
Ppfia1 Ppfibp1 Pphln1 Ppib Ppig Ppil1 Ppm1f Ppm1h Ppp1r15a Ppp1r1b Ppp1r3f Ppp2r5d Ppp6c Pprc1 Ppt1 Prdm1 Prdx4 Preb Prkag1 Prkag3 Prkar2b Prkci Prkd2 Prkn Prox2
Prpf19 Prpf4b Prpf8 Prph2 Prr16 Prrx2 Prss41 Prss50 Psat1 Psg16 Psma1 Psmb6 Psmb9 Psmd5 Psme1 Psme4 Psmg3 Psph Ptar1 Ptcd1 Ptdss2 Ptger1 Ptgis Ptgr3 Ptov1
Ptpn1 Ptpn18 Ptpn3 Ptpn9 Ptprv Pttg1 Pus1 Pus7 Pvr Pvt1 Pwwp2a Pygb Pygm Pyroxd1 Qrsl1 Qtgal R3hcc1 R3hcc1l Rab10os Rab14 Rab24 Rab29 Rab3gap1 Rab3gap2 Rab5a
Rab6a Rabl6 Racgap1 Rad1 Rad50 Rad54b Raf1 Rala Ralb Ramacl Ran Rangap1 Rap2b Rasl2-9 Rb1 Rbak Rbfa Rbfox2 Rbm12 Rbm14 Rbm15 Rbm18 Rbm22 Rbm26 Rbm34
Rbm45 Rbm4b Rbm6 Rbmx2 Rbmxl2 Rbsn Rcn1 Rcan3 Rcc1 Rcn2 Rdh14 Recql4 Reep4 Reps2 Rerg Resf1 Retreg2 Rex1bd Rexo2 Rfc2 Rfesd Rfxap Rgcc Rhbdd1 Rhbdd2
Ring1 Rmi2 Rnaseh2b Rnaseh2c Rnf14 Rnf141 Rnf144a Rnf166 Rnf182 Rnf216 Rnf41 Romo1 Ror2 Ror1 Rpap3 Rpl10a Rpl13 Rpl14 Rpl27 Rpl28 Rpl30 Rpl36 Rpl36al Rpl5 Rpn1 Rpp14
Rpp30 Rpp38 Rps13 Rps15 Rps27l Rps29 Rps3 Rps8 Rptor Rragc Rras2 Rrm1 Rrp15 Rsl1d1 Rsph1 Rtca Rtcb Rtl8c Rtn4ip1 Rubcn Rubcnl Rundc1 Rwdd3 S100a6 Samd8
Samm50 Sap18 Sap18b Sarm1 Sarnp Sav1 Sbds Sc5d Scaf1 Scamp3 Scap Scara5 Scg2 Scpep1 Scrib Scrn2 Sctr Scube1 Scyl2 Scyl3 Sdad1 Sdf2 Sdhaf2 Sdhaf3 Sdhd
Sec13 Sec22c Sec23a Sec23b Sec23ip Sec24a Sec24b Sec24c Selenok Selenom Selenos Sema6c Sepsecs Septin1 Septin10 Septin6 Septin7 Serinc1 Serinc3 Serpini1 Setd1b Setd6 Sf3b1 Sft2d2 Sfxn1
Sfxn3 Sfxn5 Sgms1os1 Sh2b3 Sh2d7 Sh3bgr Sh3bgrl2 Sh3bgrl3 Sh3kbp1 Sh3yl1 Shq1 Shroom1 Siah3 Sidt2 Sike1 Sipa1 Siral2 Sirt3 Six1 Skp2 Slain1 Slain2 Slc10a3 Slc11a2 Slc15a4
Slc1a5 Slc22a2 Slc22a4 Slc25a1 Slc25a11 Gda Slc25a25 Slc25a31 Slc25a33 Slc25a38 Slc25a40 Slc25a42 Slc2a6 Slc30a6 Slc30a9 Slc31a2 Slc35a5 Slc35e4 Slc35h1 Slc36a4 Slc38a10 Slc38a12 Sat2 Slc39a7 Slc3a2
Slc44a2 Slc45a1 Slc46a3 Slc4a2 Slc52a3 Slc5a1 Slc5a8 Slc61a1 Slc6a19 Slc6a21 Slc6a7 Slc72a1 Slc7a1 Slc7a6 Slc9a1 Slc9a7 Slc9a8 Slfnl1 Slirp Smad1 Smc1a Smc6 Smg5 Smim11 Smim15
Smim20 Smpd2 Smpd4 Smtn Smyd2 Smyd3 Smyd4 Smyd5 Snapc2 Snapc5 Snhg17 Snhg20 Snhg3 Snhg4 Snhg6 Snhg9 Snn Snora44 Snrnp200 Snrpd1 Snrpf Snu13 Snx1 Snx12 Snx13
Snx15 Snx16 Snx27 Snx3 Snx33 Snx5 Sod1 Sorbs1 Sox4 Sox7 Sox9 Sp9 Spata13 Spata6 Spats1 Spc25 Specc1 Spopl Spryd4 Spsb3 Spsb4 Sptlc2 Sra1 Srebf1 Add1 Srp14
Srp68 Srrm1 Ssbp2 Ssr2 St3gal3 St7 Stamos Stard6 Stip1 Stk16 Stk3 Stk32b Stk32c Stk38 Stoml2 Strap Stx12 Stx2 Stx7 Sucla2 Sugt1 Susd5 Suv39h1 Sybu Syn3
Synj2bp Synpo Syt12 Tab1 Tacc2 Taco1 Tada3 Taf11 Taf15 Taf1c Taf1d Taf3 Taf5 Taf8 Taldo1 Taok2 Tap2 Tarbp1 Tars2 Tatdn1 TAZ Tbc1d15 Tbc1d2 Tbc1d22b Tbc1d31
Tbc1d7 Tbcc Tbk1 Tbpl1 Tbx3 Tcam1 Tcea1 Tceanc Tchp Tcte2 Tdp2 Tdrd12 Tedc2 Terf1 Tet3 Tex10 Tfeb Tfg Tfrc Thada Thap1 Thap3 Themis2 Thoc1 Thoc2
Thoc3 Thpo Thrap3 Thumpd3 Thyn1 Ticam2 Tifa Timm13 Timm29 Timm44 Timm50 Timm8b Timp2 Tiprl Tle2 Tm7sf3 Tma7 Tmbim4 Tmc7 Tmco1 Tmed2 Tmed8 Tmem109 Tmem123 Tmem132e
Tmem135 Tmem14a Tmem14c Tmem154 Tmem161a Tmem161b Tmem165 Tmem169 Tmem175 Tmem177 Tmem183a Tmem184b Tmem191 Tmem198 Tmem200a Tmem222 Tmem230 Tmem231 Tmem243 Tmem33 Tmem35b Tmem44 Tmem45a Tmem63c Tmem79
Tmem80 Tmem9b Tmod1 Tmtc1 Tnf Tnfaip8 Tnfaip8l1 Tnfrsf21 Tnfsf9 Tnks2 Tnpo1 Togaram1 Tomm70a Top1 Topaz1 Tor1b Tppp Traf4 Trim25 Trim26 Trip11 Trir Trmt1l Trmt2a Trmt5
Trmt6 Trnau1ap Tro Troap Trpa1 Trpc4ap Trpc7 Trpm7 Tsen2 Tspan3 Tspyl1 Tspyl3 Tspyl5 Tsr3 Tstd1 Tstd3 Ttbk2 Ttc12 Ttc17 Ttc3 Ttc5 Ttc7 Ttf1 Ttll1 Ttll4
Ttll5 Ttyh1 Tuba3a Tubb1 Tubg2 Tubgcp4 Tubgcp5 Tubgcp6 Tvp23b Txn2 Txndc15 Txndc5 Txnl4a U2af1 U2af1l4 U2surp Uba1 Ubap2 Ube2g2 Ube2i Ube2l3 Ube2t Ube2w Ube2z Ube3d
Uba52 Ubl3 Ubl5 Ubr1 Ubr7 Ubxn10 Ubxn11 Ubxn4 Umad1 Unc13a Uqcc5 Uqcrb Uqcrc1 Uqcrfs1 Uso1 Usp10 Usp18 Usp2 Usp20 Usp33 Usp42 Uspl1 Ust Utp14b Utp15
Utp4 Vars1 Vaultrc5 Vbp1 Vcf1 Vcf2 Vcpkmt Vkorc1 Vopp1 Vps33b Vps37c Vps72 Vsir Vstm2a Vwf Washc4 Washc5 Wdfy3 Wdr25 Wdr35 Wdr41 Wdr45b Wdr55 Wdr73 Wdr75
Wdr93 Wfdc10 Wfdc12 Wipf2 Wnk2 Wwp2 Xkr8 Xpc Xpnpep1 Xrcc6 Xrn2 Xtbd1 Xylt2 Yars2 Ydjc Yipf1 Ylpm1 Ypel2 Ythdf2 Ywhae Zbtb33 Zbtb49 Zc3h11a Zc3h12d Zc3h7a
Zcchc10 Zcchc18 Zcchc4 Zcchc7 Zcchc8 Zcchc9 Zcrb1 Zdhhc17 Zdhhc24 Zdhhc4 Zdhhc9 Zfand2a Zfand4 Zfand5 Zfc3h1 Zfp11 Zfp12 Zfp128 Zfp14 Zfp148 Zfp185 Zfp212 Zfp213 Zfp275 Zfp28
Zfp280b Zfp280d Zfp281 Zfp292 Zfp316 Zfp341 Zfp354a Zfp36l2 Zfp40 Zfp426 Zfp513 Zfp518b Zfp574 Zfp575 Zfp597 Zfp607a Zfp61 Zfp638 Zfp641 Zfp664 Zfp692 Zfp709 Zfp747 Zfp770 Zfp783
Zfp790 Zfp820 Zfp830 Zfp873 Zfp938 Zfp941 Zfp956 Zfp958 Zfp974 Zfpm1 Zkscan16 Zkscan3 Zkscan6 Zmynd8 Znhit6 Zp2 Zscan20 Zscan22 Zswim2 Zup1 Zyg11a Zzef1
